L-valine import across plasma membrane
Arabidopsis thaliana, Gene Ontology annotations

The directed movement of L-valine from outside of a cell, across the plasma membrane and into the cytosol.

Identifier: GO:1903805
Synonyms: L-valine import into cell
Parent terms: is a amino acid import across plasma membrane; is a L-valine transmembrane transport
Aspect: biological process
Evidence codes: IDA direct assay

Genes annotated directly (1):
- AAT1 (amino acid transporter 1): involved in, IDA PMID:8618839
